# IRAK3-PROTAC 23

Organism: Homo sapiens
Source: Probes & Drugs

Targets (9):
- CCNC (cyclin C): biochemical pActivity 7.8
- CDK19 (cyclin dependent kinase 19): biochemical pActivity 7.8
- CDK8 (cyclin dependent kinase 8): biochemical pActivity 5.85
- CRBN (cereblon): biochemical pActivity 6.34
- HASPIN (histone H3 associated protein kinase): biochemical pActivity 6.54
- IRAK1 (interleukin 1 receptor associated kinase 1): biochemical pActivity 5.6
- IRAK3 (interleukin 1 receptor associated kinase 3): degrader, binding agent; biochemical pActivity 8.3; cellular pActivity 8.3
- IRAK4 (interleukin 1 receptor associated kinase 4): biochemical pActivity 5.64
- NTRK3 (neurotrophic receptor tyrosine kinase 3): biochemical pActivity 7.0
